GO term: negative regulation of mast cell degranulation
Species: Mus musculus
Database: Gene Ontology annotations
Description: Any process that stops, prevents, or reduces the rate of mast cell degranulation.
Identifier: GO:0043305
Synonyms: down regulation of mast cell degranulation; down-regulation of mast cell degranulation; downregulation of mast cell degranulation; negative regulation of mast cell granule exocytosis
Parent terms: is a negative regulation of myeloid leukocyte mediated immunity; is a negative regulation of leukocyte degranulation; is a regulation of mast cell degranulation
Regulates: negatively regulates mast cell degranulation
Aspect: biological process
Evidence codes: IDA direct assay; IMP mutant phenotype; ISO sequence orthology

Genes annotated directly (6):
- Il13ra2 (interleukin 13 receptor, alpha 2): acts upstream of or within, IMP PMID:15944273
- Foxf1 (forkhead box F1): acts upstream of or within, IMP PMID:18421012
- Cd84 (CD84 antigen): involved in, ISO
- Hmox1 (heme oxygenase 1): involved in, ISO
- Rabgef1 (RAB guanine nucleotide exchange factor (GEF) 1): acts upstream of or within, IMP (negatively regulates mast cell degranulation) PMID:15235600
- Cd300a (CD300A molecule): acts upstream of or within, IDA (negatively regulates mast cell degranulation) PMID:12874256 | involved in, ISO
